Organism: Homo sapiens
Source: Harmonizome dataset CTD Gene-Chemical Interactions
Set type: chemical
Association: gene-chemical associations by manual literature curation
Measurement: association by literature curation

Genes (36):
- AKT1 (AKT serine/threonine kinase 1)
- ALAD (aminolevulinate dehydratase)
- APP (amyloid beta precursor protein)
- AVP (arginine vasopressin)
- BACE1 (beta-secretase 1)
- BCHE (butyrylcholinesterase)
- BCL2 (BCL2 apoptosis regulator)
- CACNA1I (calcium voltage-gated channel subunit alpha1 I)
- CALCA (calcitonin related polypeptide alpha)
- CAMP (cathelicidin antimicrobial peptide)
- CASP3 (caspase 3)
- CASP7 (caspase 7)
- CASP8 (caspase 8)
- CASP9 (caspase 9)
- CAT (catalase)
- CFL1 (cofilin 1)
- CXCL1 (C-X-C motif chemokine ligand 1)
- GABBR1 (gamma-aminobutyric acid type B receptor subunit 1)
- GABRA1 (gamma-aminobutyric acid type A receptor subunit alpha1)
- GABRA2 (gamma-aminobutyric acid type A receptor subunit alpha2)
- GABRB1 (gamma-aminobutyric acid type A receptor subunit beta1)
- GLRA1 (glycine receptor alpha 1)
- HMGB1 (high mobility group box 1)
- HMOX1 (heme oxygenase 1)
- HTT (huntingtin)
- ICAM1 (intercellular adhesion molecule 1)
- IL6 (interleukin 6)
- MPO (myeloperoxidase)
- NCSTN (nicastrin)
- NFKB1 (nuclear factor kappa B subunit 1)
- NOS2 (nitric oxide synthase 2)
- PSEN1 (presenilin 1)
- RELA (RELA proto-oncogene, NF-kB subunit)
- REN (renin)
- SOD2 (superoxide dismutase 2)
- TNF (tumor necrosis factor)

Set: Isoflurane
An organofluorine compound that has formula C3H2ClF5O. (Chemical Entities of Biological Interest Ontology, CHEBI_6015)
Link: http://ctdbase.org/detail.go?type=chem&acc=D007530
